Transcription factor: HOXD4 (homeobox D4)
Species: Homo sapiens
Database: ChEA3 tissue library, endocrine glands
Content: genes co-expressed with the factor in samples of this tissue

Co-expressed genes (300):
RBP4, CLEC4C, TRARG1, PLA2G2A, GPR31, LSM1P1, RP1-261G23.4, KRTAP10-4, RP11-379K17.2, AC005189.6, RFPL4AL1, RP11-262M14.2, MTND5P24, RPL6P29, RP3-348I23.3, S100A8, AKIRIN1P2, GZMB, TRAV17, XCR1, CRYZP2, TRBV7-5, CLEC9A, DCANP1, HES5,
RP13-93L13.1, TRDV3, PRKAR1AP1, AC098824.6, HNRNPA1P5, C22orf15, RP11-34P13.15, ENSAP2, RP11-724O16.1, HPR, FUT7, KRT18P12, RP11-423F24.3, NWD2, RP11-181C21.4, FLT3, TRAV9-2, AC005105.2, RP11-358L22.2, TBATA, LILRA4, TRAV12-3, RP11-298A10.2, RP11-667K14.8, TRAV12-2,
TRAV8-2, CTC-303L1.1, DEFA3, DHX40P1, LGALS2, Z83313.1, ACKR1, TRAV19, IFIT1B, P2RY13, TRAV13-1, RP11-130L8.3, H4C1, LIPE, IDO1, MTND5P25, MRPL37P1, AD000671.6, MBOAT4, TRBV7-2, IGKV2D-24, MEP1A, RPL23AP50, RP11-177N22.2, S100A12,
AF165138.7, CXCR1, GPD1, ICAM3, ZNF890P, TAGAP, CLEC12A, BTNL8, ATG12P2, ZBTB12BP, RP11-104G3.7, RP11-428P16.2, CIDEA, RBBP8P1, UCP1, AC010900.2, C6, SAMD13, AC004386.4, WDR74, HNRNPA1P76, H2BC6, GPR78, H2BC14, NMRK1,
RPL22L1, CNTFR, RP11-514O12.4, RP11-467L19.11, TNFSF8, PLIN1, H2BC10, H2AC25, TRAV26-1, TAFA4, TRAV20, TRAT1, RP11-407P15.2, C10orf105, RP11-637O19.3, RP11-490H24.5, TMEM71, PLD4, BRD7P4, H2BC11, ADGRE3, CCDC134, RP11-566K19.5, GAPDHP73, MKRN4P,
H4C9, SGK2, CPA3, WDFY4, HSPA7, HSPE1P13, U82695.5, MSTN, PIGHP1, PMS2P11, MPO, PIWIL4, KIR2DL4, TM6SF2, FGF20, AL008723.1, IL4I1, IGHV4-28, IGFBP1, OR7E23P, ABCB5, SPINK6, OR13C8, RP11-874G11.1, RPL23AP83,
PCBP2P3, RP11-438P9.1, HIGD1AP18, AC055876.1, RP11-708L7.7, CT55, RP11-266E8.2, RP11-429A20.2, FCMR, GALNT8, GNPATP, RPL37P10, TEX36, RP11-316E14.2, HSPA8P3, FAM32BP, RP11-46P12.1, TRIM51, GS1-531I17.3, AC016700.4, HMGB1P9, RP11-524L6.2, LHX6, HAUS1P1, RP11-572M11.2,
CCT7P2, RP11-2C24.5, ZNF725P, CACNA1E, HMGB1P41, SLC1A7, RP11-325E14.5, EEF1B2P4, RP11-692C23.1, RP11-386I14.3, RP11-829H16.5, AP000436.4, EIF3KP2, RP11-118D22.3, RP11-357G3.1, GPR183, RNF5P1, RP11-615J4.4, RP4-800G7.1, RP11-745I13.1, MUC17, HMGB3P6, KRT8P31, AC079809.2, CYP2D8P,
CYTIP, PTP4A1P6, TMEM107, ADCY5, PIK3CG, SMIM17, RP11-114H24.4, WHRN, PLIN4, RP11-666O2.4, PHB1P3, LAPTM4BP2, PTGDS, CTD-2384B9.1, IL32, SPATA46, RP11-178C3.1, HCG9P5, GCDH, BTF3P11, PRR22, RP11-472I20.6, CTB-133G6.1, RP1-101G11.2, ICOS,
SNRPCP3, RPL6P7, AC012066.1, FDPSP1, BMS1P12, RP5-1106E3.1, LA16C-60G3.8, AC068134.10, AC096582.9, ARSF, MPEG1, LL0XNC01-221F2.2, GRIK3, RP11-676M6.1, ZNF469, SIRT4, YWHAZP4, RP11-526I8.2, RPL31P15, HSPB6, FOXN1, LSM5, RP11-244F12.1, RP1-288M22.1, RP11-613M5.1,
EIF4A2, RFPL1, NDUFA5P2, YIPF7, RPL7AP38, MRPL41, CYP2C8, GYG2, XXBAC-B33L19.15, GAPDHP20, H2AC8, RP1-159M24.1, RP11-295K3.1, THRSP, VDAC1P1, MAGED4, CTD-2574D22.6, ZNF587P1, HILPDA, ADAMTS7P1, POGLUT2P1, ZNHIT2, BRD7P1, RERGL, ITGA4,
RPL13A, RP11-1259L22.2, CST7, MS4A4A, RPL21, RP11-192C21.1, HMSD, TLR8, RP1-309K20.6, CLK2P1, PGAM1P4, SUDS3P1, AAAS, MLXIPL, KIF26A, RPL12P42, UBA52P7, AC104389.2, FABP4, ADAMTS7, P2RY14, AMN, PRDX2P3, HLA-DOB, MNDA
